# ZNF341 (zinc finger protein 341) (part 2 of 3)

Organism: Homo sapiens
Source: TFLink, small- and large-scale evidence

Targets, continued:
GOPC, GOSR1, GOSR2, GOT1, GPA33, GPANK1, GPAT3, GPATCH11, GPATCH3, GPATCH4, GPATCH8, GPBP1, GPBP1L1, GPC1, GPC2, GPC3, GPC4, GPC6, GPD2, GPHN, GPHRB, GPI, GPIHBP1, GPKOW, GPLD1,
GPM6B, GPN2, GPN3, GPNMB, GPR107, GPR108, GPR132, GPR137, GPR137C, GPR141, GPR146, GPR149, GPR157, GPR158, GPR161, GPR162, GPR17, GPR171, GPR180, GPR21, GPR35, GPR37, GPR39, GPR78, GPR83,
GPRASP3, GPRC5A, GPRC5B, GPRC5C, GPRIN1, GPS2, GPSM1, GPSM2, GPSM3, GPT, GPT2, GPX1, GRAMD1A, GRAMD1B, GRAMD2B, GRAP2, GRB10, GRB2, GRB7, GREB1L, GREM2, GRHL2, GRHL3, GRID1, GRID2,
GRIN1, GRIN2A, GRIN2D, GRIN3B, GRINA, GRIP1, GRK2, GRK3, GRK4, GRK5, GRK6, GRM2, GRM3, GRM5, GRM8, GRN, GRWD1, GSAP, GSDMD, GSE1, GSK3B, GSN, GSPT1, GSR, GSS,
GSTCD, GSTK1, GSTO1, GSTP1, GSTZ1, GTF2A1, GTF2A2, GTF2B, GTF2E1, GTF2E2, GTF2F1, GTF2F2, GTF2H1, GTF2H3, GTF2H4, GTF2H5, GTF2I, GTF2IRD1, GTF3C1, GTF3C2, GTF3C3, GTF3C4, GTPBP1, GTPBP10, GTPBP2,
GTPBP3, GTPBP8, GTSE1, GUCY1A2, GUCY1B1, GUK1, GULP1, GVQW3, GXYLT1, GYG1, GYG2, GYPC, GYS1, GZF1, H1-0, H1-10, H1-3, H1-4, H2AC11, H2AC20, H2AC21, H2AC25, H2AJ, H2AZ1, H2AZ2,
H2BC11, H2BC12, H2BC18, H2BC26, H2BC4, H2BC5, H2BC9, H3-3A, H3C1, H4C1, HABP4, HACD2, HACD3, HACD4, HACE1, HADHB, HAGHL, HAPLN1, HAPLN2, HAPSTR1, HARBI1, HARS1, HARS2, HAS3, HAUS2,
HAUS3, HAUS5, HAUS8, HAVCR2, HAX1, HBEGF, HBP1, HBS1L, HBZ, HCCS, HCFC1, HCFC1R1, HCFC2, HCN3, HCST, HDAC1, HDAC10, HDAC2, HDAC3, HDAC5, HDAC6, HDAC7, HDAC8, HDDC2, HDGF,
HDGFL2, HDGFL3, HDHD2, HDHD5, HDLBP, HEATR5A, HEATR5B, HEBP2, HECTD1, HECTD2, HECTD3, HECW2, HEG1, HELB, HELQ, HELT, HELZ, HELZ2, HEMK2, HENMT1, HERC3, HERC4, HERC5, HERC6, HERPUD1,
HERPUD2, HES1, HES4, HEXB, HEXIM1, HEXIM2, HEY1, HEY2, HGF, HGSNAT, HHAT, HHIP, HIBCH, HIC1, HID1, HIGD1A, HIGD2A, HILPDA, HINFP, HIP1, HIP1R, HIPK3, HIRA, HIRIP3, HIVEP1,
HIVEP2, HIVEP3, HJURP, HK1, HK2, HLA-A, HLA-B, HLA-C, HLA-DMA, HLA-DMB, HLA-DPA1, HLA-DPB1, HLCS, HLF, HLTF, HLX, HM13, HMBOX1, HMBS, HMCES, HMCN1, HMG20B, HMGA1, HMGA2, HMGB1,
HMGB2, HMGCL, HMGCLL1, HMGCR, HMGCS1, HMGN1, HMGN2, HMGN3, HMGN4, HMGN5, HMGXB4, HMMR, HMOX1, HMSD, HMX3, HNF1B, HNRNPA0, HNRNPA1, HNRNPA2B1, HNRNPAB, HNRNPD, HNRNPDL, HNRNPF, HNRNPH1, HNRNPH3,
HNRNPK, HNRNPL, HNRNPLL, HNRNPM, HNRNPU, HNRNPUL1, HOMER1, HOMER2, HOMEZ, HOOK1, HOOK2, HOXA11, HOXA13, HOXA3, HOXA4, HOXA6, HOXA7, HOXA9, HOXB13, HOXB3, HOXB5, HOXB6, HOXB7, HOXB8, HOXB9,
HOXC13, HOXC4, HOXC5, HOXC6, HOXD1, HOXD11, HOXD13, HOXD3, HOXD8, HP1BP3, HPCAL1, HPCAL4, HPD, HPF1, HPS1, HPS3, HPS5, HPS6, HPSE, HRAS, HRK, HROB, HS2ST1, HS3ST3A1, HS3ST5,
HS6ST1, HS6ST3, HSCB, HSD11B2, HSD17B11, HSD17B12, HSD17B14, HSD17B4, HSD17B6, HSD17B7, HSDL1, HSDL2, HSP90AA1, HSP90AB1, HSP90B1, HSPA14, HSPA1A, HSPA1B, HSPA2, HSPA4, HSPA4L, HSPA9, HSPB6, HSPB8, HSPBAP1,
HSPD1, HSPE1, HSPE1-MOB4, HTATIP2, HTATSF1, HTR2B, HTR5A, HUNK, HUS1, HUWE1, HYAL2, HYAL3, HYCC2, HYI, HYOU1, HYPK, IAH1, IBA57, IBTK, ICA1, ICA1L, ICAM1, ICAM4, ICAM5, ICE1,
ICE2, ICOS, ID1, ID2, ID4, IDE, IDH1, IDH3A, IDH3B, IDH3G, IDI1, IDNK, IDS, IER3, IER5, IER5L, IFFO1, IFFO2, IFI16, IFI27L2, IFI30, IFI35, IFI6, IFIH1, IFIT1,
IFIT3, IFITM1, IFITM2, IFNAR1, IFNAR2, IFNG, IFNGR2, IFNLR1, IFRD1, IFT122, IFT140, IFT172, IFT20, IFT22, IFT25, IFT38, IFT56, IFT57, IFT74, IFT80, IFT88, IFTAP, IGDCC3, IGF1R, IGF2,
IGF2BP1, IGF2BP3, IGF2R, IGFBP2, IGFBP5, IGFBP7, IGFL2, IGFLR1, IGHV1-45, IGHV3-7, IGHV7-81, IGKC, IGKV1OR2-108, IGLL5, IGLV1-40, IGLV1-47, IGLV3-16, IGLV6-57, IGSF11, IGSF3, IGSF8, IGSF9, IKBKB, IKBKG, IKZF1,
IKZF2, IKZF3, IL10RA, IL10RB, IL11, IL11RA, IL12A, IL12B, IL12RB1, IL13RA1, IL15, IL15RA, IL16, IL17RA, IL17RC, IL17RD, IL18, IL18R1, IL18RAP, IL1R1, IL1RAP, IL20, IL20RB, IL21R, IL23A,
IL27, IL27RA, IL2RB, IL32, IL40, IL4I1, IL4R, IL5, IL5RA, IL6, IL6R, IL6ST, IL7, IL7R, ILDR1, ILDR2, ILF3, ILK, ILRUN, IMMP1L, IMMP2L, IMMT, IMP3, IMP4, IMPA2,
IMPDH1, IMPG1, INAFM1, INAVA, INCA1, INF2, ING1, ING2, ING4, ING5, INHBA, INHBE, INKA1, INKA2, INO80B, INO80B-WBP1, INO80C, INO80E, INPP1, INPP4B, INPP5D, INPP5F, INPP5J, INPPL1, INSIG1,
INSIG2, INSM1, INSM2, INSR, INSYN1, INSYN2B, INTS1, INTS10, INTS12, INTS13, INTS3, INTS4, INTS5, INTS6, INTS7, INTS8, INTS9, INTU, INVS, IPMK, IPO11, IPO13, IPO4, IPO5, IPO7,
IPO8, IQANK1, IQCH, IQCK, IQCN, IQGAP2, IQGAP3, IQSEC2, IQSEC3, IQUB, IRAG2, IRAK1, IRAK1BP1, IRAK2, IRAK4, IREB2, IRF1, IRF2, IRF2BP1, IRF2BP2, IRF2BPL, IRF3, IRF4, IRF5, IRF7,
IRF8, IRF9, IRS1, IRS2, IRS4, IRX3, IRX4, IRX5, IRX6, ISCA1, ISCA2, ISG15, ISG20, ISG20L2, ISL1, ISL2, ISLR2, ISOC1, ISOC2, IST1, ISYNA1, ITCH, ITFG1, ITFG2, ITGA1,
ITGA2B, ITGA3, ITGA4, ITGA5, ITGA7, ITGAL, ITGAV, ITGAX, ITGB1, ITGB1BP1, ITGB1BP2, ITGB2, ITGB3, ITGB3BP, ITGB4, ITGB5, ITGB7, ITGB8, ITIH4, ITK, ITM2A, ITM2C, ITPK1, ITPKA, ITPKB,
ITPKC, ITPR1, ITPR2, ITPR3, ITPRID2, ITPRIP, ITPRIPL2, ITSN1, ITSN2, IVNS1ABP, IWS1, JADE1, JADE2, JAG1, JAK2, JAK3, JAKMIP2, JARID2, JAZF1, JDP2, JKAMP, JMJD1C, JMJD6, JMJD8, JOSD1,
JPH4, JPT1, JRKL, JUN, JUNB, JUND, KAAG1, KANK1, KANK2, KANSL1, KANSL1L, KANTR, KARS1, KAT2B, KAT5, KAT6A, KAT6B, KAT8, KATNAL1, KATNB1, KATNIP, KAZALD1, KAZN, KBTBD11, KBTBD2,
KBTBD3, KBTBD4, KBTBD8, KCNA1, KCNA2, KCNA5, KCNAB1, KCNAB2, KCNAB3, KCNB2, KCNC3, KCNC4, KCND1, KCND2, KCNG3, KCNH1, KCNH3, KCNH5, KCNIP1, KCNIP2, KCNIP3, KCNJ11, KCNJ2, KCNJ5, KCNJ5-AS1,
KCNJ8, KCNK1, KCNK10, KCNK12, KCNMB4, KCNN1, KCNN3, KCNQ1, KCNQ2, KCNQ4, KCNQ5, KCNS3, KCNV1, KCP, KCTD1, KCTD11, KCTD12, KCTD13, KCTD15, KCTD18, KCTD19, KCTD2, KCTD20, KCTD21, KCTD3,
KCTD5, KCTD7, KCTD8, KCTD9, KDELR1, KDM2A, KDM2B, KDM3A, KDM3B, KDM4A, KDM4B, KDM4C, KDM4D, KDM5A, KDM5B, KDM5C, KDM6A, KDM6B, KDM7A, KDSR, KHDC1, KHDC4, KHDRBS1, KHDRBS3, KHSRP,
KIAA0040, KIAA0232, KIAA0319L, KIAA0513, KIAA0586, KIAA0753, KIAA0930, KIAA1143, KIAA1217, KIAA1549, KIAA1586, KIAA1671, KIAA2013, KICS2, KIF13B, KIF14, KIF15, KIF1A, KIF1B, KIF1C, KIF20A, KIF20B, KIF21A, KIF21B, KIF23,
KIF26B, KIF27, KIF2A, KIF3B, KIF3C, KIF5A, KIF5B, KIF6, KIFBP, KIFC1, KIFC2, KIR3DX1, KIRREL1, KIRREL3, KISS1R, KIT, KITLG, KLC2, KLF10, KLF13, KLF16, KLF3, KLF5, KLF7, KLHDC10,
KLHDC2, KLHDC3, KLHDC4, KLHDC8A, KLHDC8B, KLHDC9, KLHL12, KLHL14, KLHL17, KLHL2, KLHL20, KLHL21, KLHL22, KLHL23, KLHL24, KLHL25, KLHL27, KLHL28, KLHL41, KLHL42, KLHL6, KLHL7, KLHL9, KLK10, KLKB1,
KLLN, KLRD1, KLRG1, KLRG2, KLRK1, KMT2A, KMT2B, KMT2C, KMT2D, KMT2E, KMT5A, KMT5B, KMT5C, KNTC1, KPNA1, KPNA2, KPNA4, KPNA5, KPNA6, KPNB1, KRABD2, KRABD3, KRABD4, KRABD5, KRAS,
KRCC1, KREMEN2, KRI1, KRIT1, KRT10, KRT10-AS1, KRT19, KRT8, KRTCAP2, KSR1, KSR2, KTI12, KTN1, KYAT1, KYAT3, L3HYPDH, L3MBTL1, L3MBTL3, L3MBTL4, LACC1, LACTB, LACTB2, LAGE3, LAMA1, LAMA2,
LAMA4, LAMA5, LAMB1, LAMB2, LAMP1, LAMP2, LAMP3, LAMTOR2, LAMTOR5, LANCL1, LAPTM4B, LAPTM5, LARP1, LARP1B, LARP4, LARP6, LARS1, LAS1L, LASP1, LASP1NB, LAT2, LATS1, LAYN, LBH, LBHD1,
LBR, LBX1, LCA5, LCA5L, LCK, LCMT1, LCMT2, LCN12, LCOR, LCORL, LCP1, LCP2, LDAF1, LDAH, LDB1, LDB3, LDHA, LDHB, LDHC, LDLR, LDLRAD3, LDLRAD4, LDLRAP1, LDOC1, LECT2,
LEF1, LEKR1, LEMD1, LEMD2, LEMD3, LENEP, LENG8, LEPR, LEPROT, LETM2, LFNG, LGALS1, LGALS3BP, LGALS7, LGALS8, LGALS9, LGALSL, LGI1, LGI4, LGMN, LGR4, LHFPL2, LHFPL3, LHFPL6, LHX1,
LHX2, LHX4, LHX6, LIFR, LIG1, LIG3, LILRB3, LIMA1, LIMCH1, LIMD2, LIME1, LIMK1, LIMK2, LIMS1, LIMS2, LIN28B, LIN54, LIN9, LINC02694, LINGO1, LINS1, LIPA, LIPG, LIPT2, LITAF,
LIX1L, LLGL1, LLGL2, LMAN1, LMAN2, LMBR1, LMBR1L, LMBRD1, LMCD1, LMF2, LMNA, LMNB1, LMNTD1, LMO1, LMO2, LMO3, LMO4, LMOD1, LNP1, LNPEP, LNX2, LOC102724159, LOC400499, LOC441493, LOC645967,
LONP1, LONRF1, LONRF2, LOX, LOXL2, LOXL3, LPAR1, LPAR2, LPAR3, LPAR6, LPCAT1, LPCAT3, LPCAT4, LPGAT1, LPIN1, LPP, LRATD2, LRBA, LRCH1, LRCH3, LRCH4, LRFN2, LRFN3, LRFN4, LRIG2,
LRIG3, LRMDA, LRP1, LRP10, LRP3, LRP6, LRP8, LRR1, LRRC1, LRRC10B, LRRC14, LRRC20, LRRC23, LRRC27, LRRC28, LRRC32, LRRC34, LRRC36, LRRC37A3, LRRC37B, LRRC4, LRRC41, LRRC42, LRRC43, LRRC49,
LRRC4B, LRRC56, LRRC57, LRRC61, LRRC63, LRRC7, LRRC74B, LRRC75A, LRRC8C, LRRC8D, LRRFIP1, LRRFIP2, LRRIQ3, LRRK1, LRRK2, LRRN2, LRRTM2, LRSAM1, LRWD1, LSG1, LSM10, LSM11, LSM14B, LSM2, LSM3,
LSM4, LSM5, LSM7, LSM8, LSP1, LSR, LTA, LTA4H, LTB4R, LTBP2, LTBP3, LTBP4, LTBR, LTC4S, LTN1, LTO1, LUC7L2, LUC7L3, LUM, LURAP1, LUZP1, LY6G5C, LY6G6D, LY6G6E, LY75,
LY86, LY9, LYL1, LYN, LYPD1, LYPD3, LYPD5, LYPD6, LYPD6B, LYPLA1, LYPLA2, LYRM1, LYRM4, LYRM9, LYSMD1, LYSMD2, LYSMD3, LYST, LZIC, LZTFL1, LZTR1, LZTS1, LZTS3, M6PR, MACF1,
MACIR, MACO1, MACROD1, MACROD2, MACROH2A1, MACROH2A2, MAD1L1, MAD2L1BP, MAD2L2, MADCAM1, MADD, MAF1, MAFF, MAFK, MAGED1, MAGED2, MAGEF1, MAGI1, MAGI2, MAGI3, MAIP1, MAK16, MALL, MALT1, MAML1,
MAML2, MAML3, MAN1A1, MAN1A2, MAN2A2, MAN2C1, MANBA, MANBAL, MANEA, MANEAL, MANSC1, MAOA, MAP1A, MAP1B, MAP1LC3B, MAP2, MAP2K2, MAP2K3, MAP2K5, MAP2K6, MAP2K7, MAP3K1, MAP3K11, MAP3K12, MAP3K13,
MAP3K14, MAP3K2, MAP3K21, MAP3K3, MAP3K5, MAP3K6, MAP3K7CL, MAP3K8, MAP3K9, MAP4, MAP4K1, MAP4K2, MAP4K3, MAP4K5, MAP6, MAP6D1, MAP7, MAP9, MAPDA, MAPK1, MAPK10, MAPK11, MAPK12, MAPK14, MAPK7,
MAPK8IP1, MAPK8IP3, MAPKAP1, MAPKAPK3, MAPKBP1, MAPRE3, MAPT, MARCHF3, MARCHF4, MARCHF5, MARCHF6, MARCHF7, MARCHF8, MARCHF9, MARCKS, MARF1, MARK2, MARK3, MARK4, MARS1, MARVELD1, MASP2, MAST1, MAST2, MAST4,
MASTL, MAT1A, MAT2A, MAT2B, MATCAP2, MATR3, MAU2, MAX, MAZ, MB, MBD1, MBD2, MBD3, MBD4, MBD5, MBD6, MBIP, MBLAC2, MBNL1, MBNL2, MBOAT1, MBOAT2, MBOAT7, MBP, MBTPS1,
MC1R, MC3R, MCAM, MCAT, MCC, MCCC1, MCCC2, MCCD1, MCF2, MCF2L, MCF2L2, MCFD2, MCHR1, MCIDAS, MCL1, MCM3, MCM3AP, MCM4, MCM7, MCM8, MCM9, MCMBP, MCOLN1, MCOLN3, MCPH1,
MCRIP1, MCRIP2, MCTP1, MCTS1, MCUB, MDC1, MDFIC, MDGA1, MDH1, MDH1B, MDH2, MDK, MDM2, MDM4, MDN1, ME1, ME2, MEAF6, MECOM, MECP2, MECR, MED10, MED11, MED12L, MED13,
MED13L, MED14, MED17, MED18, MED19, MED20, MED21, MED22, MED23, MED25, MED26, MED28, MED29, MED30, MED4, MED7, MED8, MEF2A, MEF2C, MEF2D, MEGF10, MEGF11, MEGF8, MEI1, MEIS2,
MEMO1, MEN1, MEOX1, MEPCE, MERTK, MET, METAP1, METRN, METRNL, METTL13, METTL15, METTL16, METTL17, METTL21A, METTL23, METTL26, METTL3, METTL5, METTL6, METTL8, METTL9, MEX3A, MEX3B, MEX3C, MFAP3,
MFAP3L, MFF, MFGE8, MFN1, MFN2, MFNG, MFSD1, MFSD11, MFSD2A, MFSD8, MGA, MGAT1, MGAT4B, MGAT5, MGAT5B, MGLL, MGME1, MGMT, MGST1, MGST3, MIA2, MIA3, MIB1, MIB2, MICAL1,
MICAL2, MICAL3, MICALL1, MICB, MICOS10, MICOS10-NBL1, MICU1, MICU2, MICU3, MID2, MIDEAS, MIDN, MIEF1, MIER1, MIER3, MIF4GD, MIGA1, MIIP, MIMS1, MINDY1, MINDY2, MINDY3, MINK1, MINPP1, MIOS,
MIPEP, MIPOL1, MIR1915HG, MIR9-1HG, MIS18A, MIS18BP1, MISFA, MITF, MKI67, MKKS, MKLN1, MKRN1, MKRN2, MKS1, MLEC, MLF2, MLH1, MLKL, MLLT1, MLLT10, MLLT11, MLLT3, MLLT6, MLST8, MLX,
MLXIP, MLXIPL, MMAA, MMACHC, MMD, MMP15, MMP2, MMP24OS, MMP25, MMRN2, MMS19, MMS22L, MMUT, MND1, MNMIP1, MNS1, MNT, MNX1, MOB1B, MOB3A, MOB3C, MOB4, MOCS2, MOGS, MOK,
MON1A, MON1B, MON2, MORC2, MORC3, MORC4, MORF4L1, MORF4L2, MORN1, MORN2, MORN5, MOSMO, MOSPD2, MOV10, MOXD1, MPC1, MPC2, MPDU1, MPDZ, MPG, MPHOSPH10, MPHOSPH8, MPI, MPLKIP, MPND,
MPP2, MPP3, MPP7, MPPE1, MPPED1, MPPED2, MPRIP, MPST, MPZL1, MPZL2, MPZL3, MRC2, MRFAP1, MRGBP, MRM1, MRM3, MRNIP, MRO, MROH1, MROH5, MROH6, MROH8, MRPL11, MRPL15, MRPL17,
MRPL19, MRPL20, MRPL22, MRPL24, MRPL27, MRPL28, MRPL3, MRPL33, MRPL34, MRPL37, MRPL39, MRPL41, MRPL42, MRPL44, MRPL45, MRPL46, MRPL47, MRPL48, MRPL51, MRPL55, MRPL57, MRPL9, MRPS11, MRPS12, MRPS15,
MRPS16, MRPS18B, MRPS18C, MRPS21, MRPS22, MRPS24, MRPS26, MRPS27, MRPS28, MRPS30, MRPS31, MRPS33, MRPS34, MRPS35, MRPS5, MRPS9, MRTFA, MRTFB, MS4A1, MS4A14, MS4A7, MSANTD2, MSANTD3, MSANTD4, MSC,
MSH2, MSH3, MSH5, MSH6, MSI1, MSI2, MSL1, MSL2, MSMP, MSRB1, MSRB2, MSRB3, MST1, MSTO1, MSX2, MT-CYB, MT-ND1, MT-ND2, MT-ND3, MT-ND4, MT-ND4L, MT-ND5, MT-ND6, MT2A, MTA1,
MTA2, MTA3, MTARC1, MTARC2, MTCH1, MTCH2, MTCL1, MTCL2, MTCL3, MTERF2, MTERF3, MTF1, MTF2, MTFP1, MTFR1, MTFR1L, MTG1, MTG2, MTHFD1, MTHFD1L, MTHFD2, MTHFD2L, MTHFR, MTHFS, MTHFSD,
MTIF2, MTIF3, MTMR10, MTMR14, MTMR2, MTMR4, MTMR9, MTNAP1, MTO1, MTOR, MTR, MTREX, MTRFR, MTRR, MTSS2, MTTP, MTURN, MTUS1, MTUS2, MTX1, MUC1, MUCL1, MUL1, MUS81, MUTYH,
MVB12A, MVD, MVP, MX1, MX2, MXD1, MXD3, MXD4, MXI1, MXRA7, MYADM, MYB, MYBBP1A, MYBL1, MYBPC2, MYC, MYCBP, MYCBP2, MYCBPAP, MYCN, MYD88, MYEF2, MYG1, MYH14, MYH9,
MYL11, MYL12A, MYL3, MYL6, MYLIP, MYLK, MYLK3, MYNN, MYO10, MYO15A, MYO15B, MYO18A, MYO19, MYO1A, MYO1B, MYO1C, MYO1D, MYO1E, MYO1G, MYO5A, MYO5B, MYO5C, MYO6, MYO9A, MYOCD,
MYOF, MYOM1, MYOM2, MYORG, MYOZ3, MYPOP, MZB1, MZT2A, MZT2B, N4BP1, N4BP2, N4BP2L1, NAA15, NAA16, NAA20, NAA25, NAA30, NAA35, NAA38, NAA40, NAA50, NAA60, NAA80, NAALAD2, NAALADL2,
NAB1, NAB2, NABP1, NABP2, NACA, NACAD, NACC2, NADK, NADK2, NAE1, NAGA, NAGK, NAGLU, NALCN, NAMPT, NANOS1, NANOS3, NANS, NAP1L1, NAP1L2, NAP1L3, NAPB, NAPEPLD, NAPG, NAPRT,
NAPSA, NARS1, NAT10, NAV2, NBAS, NBDY, NBEA, NBEAL2, NBN, NBPF1, NBPF11, NBPF12, NBPF15, NBPF9, NBR1, NCAM1, NCAPD2, NCAPD3, NCAPG, NCAPH2, NCBP1, NCBP2, NCBP2AS2, NCDN, NCEH1,
NCF2, NCK1, NCK2, NCKAP1, NCKAP5L, NCMAP, NCOA1, NCOA2, NCOA3, NCOA7, NCOR1, NCOR2, NCR3, NCS1, NDC1, NDE1, NDEL1, NDFIP1, NDFIP2, NDNF, NDRG1, NDRG2, NDRG4, NDST1, NDST2,
NDST3, NDST4, NDUFA1, NDUFA12, NDUFA6, NDUFAF1, NDUFAF3, NDUFAF4, NDUFAF5, NDUFAF6, NDUFAF7, NDUFB1, NDUFB2, NDUFB3, NDUFB4, NDUFB5, NDUFB7, NDUFB8, NDUFC1, NDUFS1, NDUFS2, NDUFS3, NDUFS5, NDUFS7, NDUFS8,
NDUFV1, NDUFV3, NEBL, NECAB1, NECAB3, NECAP1, NECTIN2, NECTIN3, NECTIN4, NEDD4, NEDD4L, NEDD8, NEDD8-MDP1, NEDD9, NEFH, NEFL, NEGR1, NEIL1, NEIL2, NEIL3, NEK11, NEK2, NEK4, NEK5, NEK6,
NEK7, NEK8, NEK9, NELFA, NELFE, NELL2, NEMP1, NEMP2, NEO1, NET1, NEU1, NEU3, NEURL1B, NEURL2, NEURL3, NEURL4, NEUROD2, NEUROG1, NEXMIF, NEXN, NF1, NF2, NFAT5, NFATC1, NFATC2,
NFATC3, NFATC4, NFE2, NFE2L1, NFE2L2, NFIA, NFIB, NFIC, NFKB1, NFKB2, NFKBIA, NFKBIB, NFKBID, NFKBIL1, NFKBIZ, NFS1, NFU1, NFX1, NFYB, NFYC, NGEF, NGLY1, NGRN, NHEJ1, NHLRC2,
NHLRC3, NHSL1, NHSL3, NIBAN1, NIBAN3, NID1, NID2, NIF3L1, NIM1K, NIN, NINJ2, NIPA2, NIPAL1, NIPAL2, NIPAL3, NIPBL, NIPSNAP2, NIPSNAP3A, NIT1, NKAIN1, NKAP, NKD1, NKG7, NKIRAS1, NKIRAS2,
NKRF, NKX2-1, NKX2-2, NKX6-1, NLE1, NLGN1, NLGN2, NLGN3, NLK, NLN, NLRC3, NLRC5, NLRP1, NLRP14, NMD3, NME1, NME2, NME6, NME7, NMI, NMNAT1, NMRAL1, NMRK1, NMT1, NMT2,
NMUR2, NNT, NOAZFP, NOC4L, NOCT, NOD1, NOD2, NOG, NOL10, NOL11, NOL12, NOL3, NOL4, NOL4L, NOL6, NOL7, NOL9, NOLC1, NOP10, NOP14, NOP16, NOP2, NOP58, NOS1AP, NOS3,
NOSIP, NOTCH1, NOVA1, NOX1, NOXA1, NPAS3, NPC1, NPC2, NPDC1, NPEPPS, NPHP3, NPHP4, NPHS1, NPIPB2, NPL, NPLOC4, NPM1, NPM2, NPM3, NPNT, NPR1, NPRL2, NPTN, NPY1R, NQO2,
NR1D1, NR1D2, NR1H2, NR1H3, NR2C1, NR2C2, NR2C2AP, NR2E1, NR2F1, NR2F2, NR3C1, NR3C2, NR4A1, NR4A2, NR4A3, NR5A2, NR6A1, NRARP, NRBP1, NRCAM, NRDC, NRDE2, NREP, NRG2, NRG4,
NRIP1, NRL, NRN1, NRN1L, NRP1, NRP2, NRROS, NRSN2, NRTN, NRXN2, NRXN3, NSA2, NSD1, NSD2, NSD3, NSDHL, NSFL1C, NSG1, NSG2, NSL1, NSMCE3, NSMCE4A, NSMF, NSUN3, NSUN4,
NSUN6, NSUN7, NT5C, NT5C1A, NT5C2, NT5C3A, NT5DC2, NT5DC3, NTAQ1, NTF3, NTM, NTMT1, NTMT2, NTN1, NTN3, NTN4, NTNG1, NTNG2, NTRK1, NTRK2, NUAK1, NUB1, NUBP1, NUBP2, NUCB2,
NUCLEOLIN, NUDCD2, NUDCD3, NUDT11, NUDT13, NUDT14, NUDT15, NUDT18, NUDT19, NUDT3, NUDT4, NUDT4B, NUDT5, NUDT6, NUDT9, NUF2, NUFIP2, NUMA1, NUMB, NUMBL, NUP153, NUP155, NUP160, NUP188, NUP205,
NUP214, NUP37, NUP42, NUP43, NUP50, NUP54, NUP85, NUP88, NUP98, NUS1, NUTF2, NUTM1, NVL, NXN, NXNL2, NXPE3, NXPH1, NXPH4, NXT1, NYAP1, OAF, OAT, OAZ3, OBI1, OBSCN,
OCA2, OCC1, OCEL1, OCIAD1, OCLN, ODAD2, ODAD4, ODC1, ODR4, OFD1, OGA, OGDH, OGFOD1, OGFOD2, OGFRL1, OGG1, OLA1, OLAH, OLFML2B, OLFML3, OLIG1, OLIG2, OMA1, OPHN1, OPLAH,
OPN3, OPRK1, OPTN, OR10Z1, OR4K15, ORAI1, ORAI3, ORC2, ORC4, ORC6, ORMDL1, ORMDL3, OS9, OSBP, OSBP2, OSBPL10, OSBPL11, OSBPL1A, OSBPL3, OSBPL5, OSBPL6, OSBPL7, OSBPL9, OSCP1, OSER1,
OSGEP, OSGEPL1, OSGIN2, OSM, OSMR, OST4, OSTF1, OSTM1, OTOP3, OTUB1, OTUD4, OTUD5, OTUD7A, OTUD7B, OTULIN, OTULINL, OTX1, OVCA2, OVOL1, OVOL2, OXCT1, OXLD1, OXNAD1, OXR1, OXSM,
OXSR1, P2RX5, P2RX6, P2RY1, P2RY2, P3H1, P3H3, P3H4, P4HA2, P4HB, P4HTM, PA2G4, PAAT, PABIR1, PABIR2, PABIR3, PABPC4, PABPN1, PACRGL, PACS1, PACS2, PACSIN1, PACSIN2, PAF1, PAFAH1B1,
PAFAH1B3, PAFAH2, PAG1, PAGR1, PAICS, PAIP2, PAK1, PAK2, PAK3, PAK5, PAK6, PALB2, PALD1, PALLD, PALM, PALM2AKAP2, PALM3, PALMD, PALS1, PALS2, PAM, PAM16, PAMR1, PAN2, PANK1,
PANK3, PANO1, PANX1, PAOX, PAPLN, PAPOLA, PAPOLG, PAPSS1, PAPSS2, PAQR3, PAQR6, PAQR8, PAQR9, PARD3, PARD3B, PARD6A, PARD6B, PARG, PARK7, PARL, PARM1, PARN, PARP1, PARP10, PARP12,
PARP14, PARP15, PARP16, PARP2, PARP3, PARP6, PARP8, PARP9, PARVB, PARVG, PASK, PATJ, PATL1, PATZ1, PAWR, PAX2, PAX3, PAX5, PAX9, PAXBP1, PAXX, PBDC1, PBK, PBRM1, PBX1,
PBX2, PBX3, PBX4, PBXIP1, PC, PCBD1, PCBP1, PCBP2, PCBP3, PCBP4, PCCA, PCCB, PCDH1, PCDH10, PCDH12, PCDH15, PCDH18, PCDH7, PCDH8, PCDH9, PCDHAC2, PCDHGA11, PCDHGC3, PCED1A, PCED1B,
PCF11, PCGF2, PCGF3, PCGF5, PCIF1, PCK1, PCK2, PCLAF, PCLO, PCM1, PCMT1, PCMTD1, PCMTD2, PCNA, PCNT, PCNX4, PCOLCE, PCSK1, PCSK4, PCSK5, PCSK7, PCTP, PCYOX1, PCYT1A, PDCD10,
PDCD4, PDCD6, PDCD6IP, PDCL, PDCL3, PDE10A, PDE11A, PDE1B, PDE2A, PDE3A, PDE3B, PDE4A, PDE4B, PDE4C, PDE4D, PDE4DIP, PDE5A, PDE6D, PDE7A, PDE7B, PDE8A, PDE9A, PDF, PDGFA, PDGFB,
PDGFC, PDGFD, PDIA3, PDIA5, PDIK1L, PDK1, PDK2, PDK3, PDLIM1, PDLIM2, PDLIM7, PDP1, PDPN, PDS5A, PDS5B, PDSS1, PDSS2, PDXDC1, PDXK, PDXP, PDZD2, PDZD7, PDZD8, PDZRN3, PEAK3,
PEBP1, PECR, PEF1, PEG10, PELI1, PELI2, PELI3, PELO, PER1, PERP, PES1, PEX10, PEX13, PEX16, PEX19, PEX3, PEX39, PEX5, PEX6, PFDN2, PFDN5, PFDN6, PFKFB2, PFKFB3, PFKL,
PFKM, PFKP, PFN1, PFN2, PGAM1, PGAP1, PGAP2, PGAP3, PGAP4, PGBD1, PGBD2, PGBD3, PGBD5, PGCKA1, PGF, PGLS, PGM1, PGM2, PGM3, PGM5, PGP, PGPEP1, PHACTR1, PHACTR2, PHACTR3,
PHACTR4, PHB1, PHB2, PHC1, PHC3, PHF1, PHF10, PHF11, PHF12, PHF13, PHF14, PHF19, PHF20L1, PHF21A, PHF21B, PHF23, PHF3, PHF6, PHF7, PHGR1, PHIP, PHKA1, PHKB, PHKG2, PHLDA1,
PHLDA2, PHLDA3, PHLDB1, PHLDB2, PHLDB3, PHLPP1, PHOSPHO1, PHOSPHO2, PHRF1, PHTF2, PHYHD1, PHYHIPL, PI4K2B, PI4KA, PI4KB, PIAS1, PIAS3, PIAS4, PIBF1, PICALM, PICK1, PIDD1, PIERCE2, PIEZO1, PIEZO2,
PIF1, PIGA, PIGB, PIGBOS1, PIGF, PIGG, PIGH, PIGL, PIGM, PIGQ, PIGS, PIGU, PIGV, PIGW, PIGX, PIGZ, PIH1D1, PIK3C2A, PIK3C2B, PIK3CA, PIK3CD, PIK3IP1, PIK3R1, PIK3R2, PIK3R3,
PIK3R4, PIKFYVE, PILRA, PIM1, PIMREG, PIN1, PIN4, PIP4K2A, PIP4K2B, PIP4P1, PIP5K1B, PIPOX, PIR, PISD, PITHD1, PITPNB, PITPNC1, PITPNM1, PITPNM2, PITRM1, PITX1, PITX2, PIWIL4, PJA1, PJA2,
PKD1, PKD2, PKD2L2, PKDCC, PKHD1L1, PKIA, PKIB, PKM, PKMYT1, PKN1, PKN2, PKNOX1, PKNOX2, PKP2, PKP4, PLA2G12A, PLA2G15, PLA2G3, PLA2G4B, PLA2G4C, PLA2G7, PLAA, PLAAT1, PLAAT3, PLAAT4,
PLAC1, PLAC8, PLAGL1, PLAT, PLAU, PLAUR, PLCB3, PLCB4, PLCD3, PLCG1, PLCG2, PLCH1, PLCL1, PLCXD1, PLCXD2, PLD1, PLD2, PLD3, PLD5, PLEC, PLEKHA1, PLEKHA2, PLEKHA3, PLEKHA4, PLEKHA5,
PLEKHA7, PLEKHA8, PLEKHB2, PLEKHD1, PLEKHF1, PLEKHF2, PLEKHG1, PLEKHG2, PLEKHG4, PLEKHG4B, PLEKHG5, PLEKHH1, PLEKHH2, PLEKHH3, PLEKHJ1, PLEKHM1, PLEKHM3, PLEKHN1, PLEKHO1, PLEKHO2, PLGRKT, PLIN3, PLK1, PLK3, PLK4,
PLOD1, PLOD2, PLOD3, PLPP1, PLPP3, PLPP5, PLPP6, PLPPR4, PLS3, PLSCR1, PLSCR2, PLSCR3, PLXDC1, PLXDC2, PLXNB1, PLXNC1, PLXND1, PM20D2, PMAIP1, PMEL, PMEPA1, PMF1, PML, PMM1, PMM2,
PMP22, PMS1, PMS2, PMVK, PNISR, PNKD, PNKP, PNMA2, PNMT, PNOC, PNPLA7, PNPLA8, PNRC1, PNRC2, POC1B, POC1B-GALNT4, POC5, PODNL1, PODXL, POFUT2, POFUT3, POFUT4, POGK, POGLUT1, POGLUT2,
POGLUT3, POGZ, POLD1, POLD3, POLD4, POLDIP3, POLE, POLE3, POLE4, POLG, POLG2, POLH, POLI, POLK, POLL, POLM, POLN, POLQ, POLR1D, POLR2A, POLR2B, POLR2H, POLR2I, POLR2J3, POLR2K,
POLR3B, POLR3C, POLR3D, POLR3G, POLR3GL, POLR3K, POM121, POM121C, POMT2, POP1, POP4, POP5, POP7, POPDC3, POR, PORCN, POT1, POU2AF1, POU2F1, POU2F2, POU3F1, POU3F2, POU6F1, POU6F2, PPA1,
PPA2, PPAN, PPARA, PPARD, PPARG, PPARGC1B, PPAT, PPCDC, PPEF1, PPFIA1, PPFIA2, PPFIA3, PPFIA4, PPFIBP1, PPFIBP2, PPHLN1, PPIB, PPIC, PPID, PPIE, PPIG, PPIH, PPIL2, PPIL3, PPIL4,
PPIL6, PPIP5K2, PPL, PPM1A, PPM1B, PPM1D, PPM1G, PPM1H, PPM1J, PPM1K, PPM1L, PPME1, PPOX, PPP1CA, PPP1CB, PPP1CC, PPP1R10, PPP1R11, PPP1R12A, PPP1R12C, PPP1R13B, PPP1R14B, PPP1R16A, PPP1R16B, PPP1R18,
PPP1R1B, PPP1R26, PPP1R3B, PPP1R3D, PPP1R3E, PPP1R3F, PPP1R7, PPP1R8, PPP1R9B, PPP2CA, PPP2CB, PPP2R1A, PPP2R1B, PPP2R2A, PPP2R2B, PPP2R2D, PPP2R3C, PPP2R5A, PPP2R5B, PPP2R5C, PPP2R5E, PPP3CA, PPP3CC, PPP3R1, PPP4R1,
PPP4R2, PPP4R3A, PPP4R4, PPP5D1P, PPP6C, PPP6R1, PPP6R2, PPT1, PPT2, PPWD1, PQBP1, PRAF2, PRAG1, PRC1, PRCD, PRCP, PRDM1, PRDM10, PRDM11, PRDM15, PRDM2, PRDM4, PRDM5, PRDM6, PRDM8,
PRDX1, PRDX5, PRDX6, PRELID1, PREPL, PREX1, PREX2, PRH1, PRICKLE2, PRICKLE3, PRICKLE4, PRIM1, PRIM2, PRIMA1, PRKAA1, PRKAA2, PRKAB1, PRKAB2, PRKACA, PRKACB, PRKAG1, PRKAG2, PRKAR1A, PRKCA, PRKCD,
PRKCE, PRKCG, PRKCH, PRKCI, PRKCQ, PRKCZ, PRKD2, PRKD3, PRKDC, PRKG1, PRKG2, PRKRA, PRKRIP1, PRM1, PRMT2, PRMT2IP, PRMT6, PRMT9, PRNP, PRNT, PROCA1, PROCR, PRODH2, PROKR1, PRORP,
PROS1, PROSER1, PROSER3, PROX1, PROZ, PRP4K, PRPF38A, PRPF38B, PRPF4, PRPF40A, PRPF40B, PRPF8, PRPH, PRPS1, PRPS2, PRPSAP1, PRPSAP2, PRR11, PRR12, PRR13, PRR14, PRR14L, PRR15, PRR16, PRR18,
PRR29, PRR34, PRR35, PRR4, PRRC2A, PRRC2B, PRRC2C, PRRG2, PRRT1, PRRT2, PRSS16, PRSS23, PRSS51, PRTN3, PRUNE1, PRUNE2, PRXL2B, PRXL2C, PSAP, PSAPL1, PSAT1, PSD, PSD2, PSD4, PSEN1,
PSENEN, PSIP1, PSKH2, PSMA1, PSMA4, PSMA5, PSMB1, PSMB10, PSMB2, PSMB3, PSMB4, PSMB5, PSMB9, PSMC2, PSMC3, PSMC3IP, PSMC5, PSMC6, PSMD1, PSMD10, PSMD11, PSMD12, PSMD3, PSMD4, PSMD8,
PSME1, PSME2, PSME3, PSME3IP1, PSME4, PSMF1, PSMG1, PSMG2, PSMG4, PSORS1C1, PSPC1, PSPH, PSRC1, PSTK, PSTPIP1, PTAFR, PTAR1, PTBP1, PTBP2, PTBP3, PTCD1, PTCD2, PTCH1, PTCH2, PTDSS1,
PTDSS2, PTEN, PTGER3, PTGER4, PTGES, PTGES3, PTGES3L, PTGFRN, PTGR1, PTGR2, PTGR3, PTGS1, PTGS2, PTH1R, PTHLH, PTK2, PTK6, PTK7, PTMA, PTMS, PTOV1, PTP4A1, PTP4A2, PTPA, PTPDC1,
PTPN12, PTPN13, PTPN14, PTPN18, PTPN21, PTPN23, PTPN4, PTPN6, PTPN7, PTPN9, PTPRB, PTPRD, PTPRE, PTPRG, PTPRK, PTPRO, PTPRS, PTRH2, PTRHD1, PTS, PTTG1IP, PUM2, PURA, PURB, PURG,
PUS10, PUS7L, PVALB, PVALEF, PVR, PWP1, PWP2, PWWP2A, PWWP3A, PXDC1, PXMP2, PXMP4, PXN, PXT1, PXYLP1, PYCARD, PYCR1, PYCR2, PYCR3, PYGL, PYROXD1, QDPR, QNG1, QPCT, QPRT,
QRFPR, QRSL1, QSER1, QSOX1, QTRT2, R3HCC1L, R3HDM2, R3HDM4, RAB10, RAB11A, RAB11B, RAB11FIP2, RAB11FIP3, RAB15, RAB18, RAB19, RAB1A, RAB1B, RAB20, RAB23, RAB24, RAB26, RAB27A, RAB28, RAB29,
RAB2A, RAB2B, RAB30, RAB32, RAB33A, RAB33B, RAB34, RAB35, RAB37, RAB3A, RAB3C, RAB3D, RAB3GAP2, RAB3IL1, RAB40B, RAB40C, RAB4A, RAB4B, RAB5A, RAB5B, RAB5C, RAB5IF, RAB6A, RAB6B, RAB7A,
RAB7B, RAB9B, RABAC1, RABEP1, RABEP2, RABGAP1, RABGAP1L, RABGEF1, RABGGTA, RABL3, RABL6, RAC2, RAD1, RAD17, RAD21, RAD23A, RAD50, RAD51AP2, RAD51C, RAD51D, RAD52, RAD54B, RAD54L, RAD9A, RAD9B
